# BEZ235

Organism: Homo sapiens
Source: Enrichr library DGIdb Drug Targets 2024
Set type: protein targets of a drug or compound
Resource: https://dgidb.org/

Genes (16):
MTOR PIK3C2B PIK3C2G PIK3C3 PIK3CA PIK3CB PIK3CD PIK3CG PIK3R1 PIK3R2 PIK3R3 PIK3R4 PIK3R5 PIK3R6 RICTOR RPTOR
